TG(20:5(5Z,8Z,11Z,14Z,17Z)/22:5(7Z,10Z,13Z,16Z,19Z)/20:5(5Z,8Z,11Z,14Z,17Z))
Homo sapiens, Harmonizome dataset HMDB Metabolites of Enzymes

Link: http://www.hmdb.ca/metabolites/HMDB55793
Set type: metabolite
Association: protein-metabolite associations by manual literature curation
Measurement: association by literature curation

Genes (34):
PNPLA4, LPL, MOGAT1, CPT1A, MOGAT2, DGAT1, CES1, PNPLA3, APOE, LIPG, CETP, LIPE, LIPC, LIPF, APOA1, CPT1B, PNLIP, MTTP, LIPA, MGLL, MOGAT3, APOC3, PNLIPRP1, CD36, APOB,
CPT2, P4HB, DGAT2, APOA5, CEL, PLB1, SLC27A1, APOA4, PNLIPRP2
